# spermatogenic failure 3

Organism: Danio rerio
Source: Alliance of Genome Resources disease annotations
Evidence codes: IEA electronic annotation

A spermatogenic failure that is characterized by autosomal dominant inheritance of nonobstructive asthenozoospermia that has material basis in heterozygous mutation in the SLC26A8 gene on chromosome 6p21.

Associated genes (2):
- srsf6a (serine and arginine rich splicing factor 6a): implicated via orthology, IEA based on SRSF6 (Hsa)
- srsf6b (serine and arginine rich splicing factor 6b): implicated via orthology, IEA based on SRSF6 (Hsa)

Identifier: DOID:0070168
Synonyms: non-obstructive azoospermia; nonobstructive azoospermia; SPGF3
Parent terms: is a autosomal dominant disease; is a spermatogenic failure; is a azoospermia
